Organism: Saccharomyces cerevisiae S288C
Source: Saccharomyces Genome Database phenotype annotations

Genes whose perturbation gives this phenotype (1):
- HSP30 (Hsp30p): null, classical genetics, elevated temperature (50°C)

Phenotype: heat sensitivity: increased (2-deoxy-D-glucose)
Parent terms: is a heat sensitivity: increased
